Organism: Homo sapiens
Source: Alliance of Genome Resources disease annotations
Further genes annotated only to more specific terms: 574
Evidence codes: IAGP association of genotype and phenotype; IDA direct assay; IEA electronic annotation; IEP expression pattern; IMP mutant phenotype

Associated genes (40):
- HMGCR (3-hydroxy-3-methylglutaryl-CoA reductase): implicated, IMP PMID:17640385
- EPO (erythropoietin): implicated, IDA PMID:20818790
- FUS (FUS DNA/RNA binding protein): implicated, IMP PMID:21408206 | marker, IEP PMID:21847626
- IL1B (interleukin 1 beta): marker via orthology, IEA based on Il1b (Rno)
- GRN (granulin precursor): implicated, IAGP PMID:21220649; IAGP PMID:18192287; IAGP PMID:17228326; 3 more
- LRP8 (LDL receptor related protein 8): implicated, IAGP PMID:17614163
- NRG1 (neuregulin 1): implicated, IDA PMID:21473886
- NEFL (neurofilament light chain): marker, IEP PMID:27400930; IEP PMID:29368621; IEP PMID:30105502
- ADIPOQ (adiponectin, C1Q and collagen domain containing): marker, IEP PMID:22213409
- BDNF (brain derived neurotrophic factor): implicated, IAGP PMID:22596272
- HSP90AA1 (heat shock protein 90 alpha family class A member 1): marker, IEP PMID:20886841
- PON1 (paraoxonase 1): implicated, IAGP PMID:15016430
- PCSK1N (proprotein convertase subtilisin/kexin type 1 inhibitor): marker, IEP PMID:14746899
- CALHM2 (calcium homeostasis modulator family member 2): implicated via orthology, IEA based on Calhm2 (Mmu)
- BCL2 (BCL2 apoptosis regulator): marker via orthology, IEA based on Bcl2 (Rno)
- PDGFB (platelet derived growth factor subunit B): marker, IEP PMID:21368226
- NOTCH4 (notch receptor 4): implicated, IAGP PMID:21297263
- NGFR (nerve growth factor receptor): marker via orthology, IEA based on Ngfr (Rno)
- CAPZB (capping actin protein of muscle Z-line subunit beta): marker via orthology, IEA based on Capzb (Rno)
- IGF1R (insulin like growth factor 1 receptor): implicated, IAGP PMID:16983186
- NOS2 (nitric oxide synthase 2): implicated, IDA PMID:10674474
- VCP (valosin containing protein): implicated, IAGP PMID:15034582
- DRD2 (dopamine receptor D2): marker via orthology, IEA based on Drd2 (Rno)
- BCHE (butyrylcholinesterase): marker, IEP PMID:2953866
- EGFR (epidermal growth factor receptor): marker, IEP PMID:2354367
- INSR (insulin receptor): marker, IEP PMID:22629383
- BAX (BCL2 associated X, apoptosis regulator): marker via orthology, IEA based on Bax (Rno)
- CHMP2B (charged multivesicular body protein 2B): implicated, IMP PMID:22366797
- VLDLR (very low density lipoprotein receptor): implicated, IAGP PMID:11342683
- E2F1 (E2F transcription factor 1): marker, IEP PMID:11423103
- GC (GC vitamin D binding protein): marker, IEP PMID:17929958
- PLA2G7 (phospholipase A2 group VII): marker, IEP PMID:16278861
- LRPAP1 (LDL receptor related protein associated protein 1): implicated, IAGP PMID:18721259
- NPY (neuropeptide Y): marker, IEP PMID:8815163; IEP PMID:2903567
- MAPT (microtubule associated protein tau): implicated, IAGP PMID:20930301
- GSR (glutathione-disulfide reductase): marker, IEP PMID:19242659
- TARDBP (TAR DNA binding protein): marker, IEP PMID:17023659 | implicated, IAGP PMID:21667065; IMP PMID:22177996
- OPTN (optineurin): marker, IEP PMID:21360076
- BACE1 (beta-secretase 1): implicated via orthology, IEA based on Bace1 (Rno)
- IRS1 (insulin receptor substrate 1): implicated, IDA PMID:22629383

Shown not to apply (2):
- BDNF : not implicated, IAGP PMID:22596272
- CHMP2B : not implicated, IAGP PMID:20412296

Disease: dementia
A cognitive disorder resulting from a loss of brain function affecting memory, thinking, language, judgement and behavior.
Identifier: DOID:1307
Synonyms: Amentia; amentias; dementias; familial dementia; familial dementias; senile paranoid dementia
Parent terms: is a cognitive disorder; is a Diseases of the Aged
Child terms with annotated genes: deafness-dystonia-optic neuronopathy syndrome (3); MAST syndrome (1); ITM2B-related cerebral amyloid angiopathy 2 (1); hereditary sensory neuropathy type 1E (1); Huntington's disease-like 2 (1); amyotrophic lateral sclerosis-parkinsonism/dementia complex 1 (1); Kohlschutter-Tonz syndrome (19); Alzheimer's disease (437); Creutzfeldt-Jakob disease (15); Lewy body dementia (22); Huntington's disease (133); Gerstmann-Straussler-Scheinker syndrome (1); vascular dementia (39); Frontotemporal Lobar Degeneration (65)
